# 8-hydroxy-dADP phosphatase activity

Organism: Homo sapiens
Source: Gene Ontology annotations
Aspect: molecular function
Evidence codes: EXP inferred from experiment; IDA direct assay

Catalysis of the reaction: 8-hydroxy-dADP + H2O = 8-hydroxy-dAMP + phosphate.

Genes annotated directly (1):
- NUDT18 (nudix hydrolase 18): enables, EXP PMID:22556419; IDA PMID:22556419

Identifier: GO:0044717
Parent terms: is a nucleoside diphosphate phosphatase activity
